Organism: Sus scrofa
Source: Gene Ontology annotations
Aspect: biological process
Evidence codes: IEA electronic annotation

Genes annotated directly (1):
- ITGA3 (integrin subunit alpha 3): involved in, IEA

Further genes annotated to more specific terms (9):
CD34 EDN1 EDNRA JCHAIN KIRREL1 MYO1E SULF1 SULF2 TBC1D8B

GO term: renal filtration
A renal system process in which fluid circulating through the body is filtered through a barrier system.
Identifier: GO:0097205
Parent terms: is a renal system process
Child terms with annotated genes: glomerular filtration (9)
